cerebrotendinous xanthomatosis
Homo sapiens, DISEASES (Jensen lab), knowledge channel; confidence from 1 to 5

A xanthomatosis that is characterized by a deficiency in the production of the bile acid, chenodeoxycholic acid that has material basis in homozygous or compound heterozygous mutation in the CYP27A1 gene, which encodes sterol 27-hydroxylase, on chromosome 2q35.

Identifier: DOID:4810
Synonyms: cerebral cholesterinoses; cerebral cholesterinosis; cerebrotendinous xanthomatoses; cholestanol storage disease; CTX; Van Bogaert Scherer Epstein disease
Parent terms: is a lipid metabolism disorder; is a xanthomatosis

Genes annotated directly (1):
- CYP27A1 (cytochrome P450 family 27 subfamily A member 1): confidence 5, MedlinePlus
